Granulomatous rosacea
Homo sapiens, Enrichr library Rare Diseases GeneRIF Gene Lists

Set type: genes associated with a disease
Resource: https://www.ncbi.nlm.nih.gov/gene/about-generif

Genes (12):
KLK7, MMP9, IL36G, CAMP, VDR, KLK5, GSTP1, PTGDR, MMP3, TLR2, GSTT1, GSTM1
